Gene list: HISTORY OF NEURODEVELOPMENTAL DISORDER
Species: Homo sapiens
Database: Enrichr library ClinVar 2025
Set type: genes associated with a disease
Resource: https://www.ncbi.nlm.nih.gov/clinvar/

Genes (41):
ABCD1, ARHGEF7, ATP6AP2, ATP7A, BCOR, BRWD3, CDKL5, DDI2, FANCB, GK, GPC3, GRIN2A, HCCS, HPRT1, IL1RAPL1, KIF1A, LAMP2, MECP2, NHS, NIPBL, NRXN1, OFD1, PIGN, PORCN, PQBP1,
PRPS1L1, RAI1, RNASE12, SCN2A, SHANK3, SHROOM4, SLC9A7, SOX3, SRPX2, SYN1, TBR1, TRAPPC9, ZDHHC9, ZNF41, ZNF711, ZNF81
